Disease: Usher syndrome type 1B
Species: Homo sapiens
Database: Rat Genome Database disease ontology annotations
Description: An Usher syndrome type 1 that has material basis in homozygous or compound heterozygous mutation in the MYO7A gene on chromosome 11q13.
Identifier: DOID:0070655
Synonyms: USH1B; Usher syndrome type IB
Parent terms: is a Usher syndrome type 1
Evidence codes: EXP inferred from experiment; IAGP association of genotype and phenotype; IDA direct assay; ISO sequence orthology

Genes annotated directly (2):
- MYO7A (myosin VIIA): EXP from CTD; IAGP from ClinVar; IAGP from OMIM; 73 more | treatment, IDA PMID:23991031
- USH1C (USH1 protein network component harmonin): EXP from CTD
